Lung v1-L2-Proliferating NK/T
Homo sapiens, Enrichr library Azimuth 2023

Set type: marker genes of a cell type
Resource: https://azimuth.hubmapconsortium.org/

Genes (9):
- UBE2C (ubiquitin conjugating enzyme E2 C)
- HMGB2 (high mobility group box 2)
- H2AZ2 (H2A.Z variant histone 2)
- BIRC5 (baculoviral IAP repeat containing 5)
- AURKB (aurora kinase B)
- SMC4 (structural maintenance of chromosomes 4)
- CENPF (centromere protein F)
- KIF2C (kinesin family member 2C)
- TOP2A (DNA topoisomerase II alpha)
